Pathway: Esomeprazole Action Pathway
Species: Rattus norvegicus
Database: PathWhiz, Enrichment Map gene sets
Identifier: PW000315
Note: members projected from human orthologs

Genes (9):
Atp4a, Atp4b, Ca1, Cckbr, Chrm3, Clic2, Gast, Sst, Sstr4
